# apical constriction (GO:0003383)

Organism: Drosophila melanogaster
Source: FlyEnrichr library GO Biological Process GeneRIF
Set type: genes linked to the term through PubMed papers that mention both

Genes (9):
baz Brd fra Mlc-c neur Rho1 shg sna sqh
